Organism: Saccharomyces cerevisiae S288C
Source: Saccharomyces Genome Database phenotype annotations

Genes whose perturbation gives this phenotype (1):
- NUP82 (linker nucleoporin NUP82): conditional, classical genetics, elevated temperature (37°C) PMID:15294903

Phenotype: nuclear import: decreased rate
Transport of proteins or RNAs into or out of the nucleus.
